fucose metabolic process
Escherichia coli K-12, Gene Ontology annotations

The chemical reactions and pathways involving fucose, or 6-deoxygalactose, which has two enantiomers, D-fucose and L-fucose.

Identifier: GO:0006004
Synonyms: fucose metabolism
Parent terms: is a hexose metabolic process
Child terms with annotated genes: L-fucose metabolic process (7)
Aspect: biological process
Evidence codes: IBA biological aspect of ancestor; IEA electronic annotation

Genes annotated directly (3):
- fucA (L-fuculose-phosphate aldolase): involved in, IEA
- fucU (L-fucose mutarotase): involved in, IBA; IEA
- fucI (L-fucose isomerase): involved in, IEA

Further genes annotated to more specific terms (4):
fucO, aldA, lldD, fucK
